regulation of adaptive immune response
Homo sapiens, Harmonizome dataset GO Biological Process Annotations 2025

Any process that modulates the frequency, rate, or extent of an adaptive immune response. (Gene Ontology, GO_0002819)

Link: http://amigo.geneontology.org/amigo/term/GO:0002819
Set type: biological process
Association: gene-biological process associations from curated gene annotations
Measurement: association by literature curation

Genes (19):
- SKAP1 (src kinase associated phosphoprotein 1)
- SASH3 (SAM and SH3 domain containing 3)
- IRF1 (interferon regulatory factor 1)
- SIRT1 (sirtuin 1)
- FCGR2B (Fc gamma receptor IIb)
- IL6ST (interleukin 6 cytokine family signal transducer)
- SAMSN1 (SAM domain, SH3 domain and nuclear localization signals 1)
- RIPK3 (receptor interacting serine/threonine kinase 3)
- PYCARD (PYD and CARD domain containing)
- ADCY7 (adenylate cyclase 7)
- EIF2AK4 (eukaryotic translation initiation factor 2 alpha kinase 4)
- TNFSF4 (TNF superfamily member 4)
- AHR (aryl hydrocarbon receptor)
- ALOX15 (arachidonate 15-lipoxygenase)
- TRIM27 (tripartite motif containing 27)
- IRF7 (interferon regulatory factor 7)
- AKIRIN2 (akirin 2)
- FADD (Fas associated via death domain)
- IL4I1 (interleukin 4 induced 1)
